Organism: Homo sapiens
Source: Harmonizome dataset TISSUES Text-mining Tissue Protein Expression Evidence Scores
Set type: tissue
Association: protein-tissue associations from automated text-mining of biomedical literature
Measurement: association by text-mining

Genes (547):
IGHV3-30 ADAM33 TRAPPC11 MRPL55 HLA-A ANLN AGO1 IL6 AGO2 ADSL NBPF10 LARP1B USP34 TM9SF2 CHMP5 TM9SF4 LGALS4 NFYB NFYA TUBGCP2 ALB HAUS6 NBPF8 INTS12 TAF13
MIX23 NUP37 BUB1B OXSR1 TAP2 TAF1L MXD1 TM9SF1 BRWD3 CMTM7 MKNK2 ANK1 DDX18 NDUFA5 KLHL12 IGLV7-43 BAX CERS2 CDC42BPG ENDOG DICER1 DTL CNOT4 ZW10 CD79A
COL4A2 MAN2B2 AFTPH MAP7 SLC22A6 CIAPIN1 GK5 PTRH2 NUP54 TIMELESS GLMP DCTN1 SNAPC1 POFUT2 IPO7 EIF4E1B ARL8A CAMSAP3 REL TAF1 VSTM1 PTPMT1 VWA5A CAMKV CDSN
H4C8 H4C9 H4C11 H4C3 H4C2 H4C4 H4C1 H4C6 H4C5 H4C14 H4C15 H4C12 H4C16 H4C13 ANKHD1 VPS35 ZFYVE1 POGLUT1 DCLK2 ECHS1 ZWILCH CAMSAP1 GTF3C1 SLC22A9 IL2
TAF11 CERT1 RPS3 SLC22A11 DGCR2 SKIC2 YAP1 BCL2L1 ATG9A DIS3 DNAJB4 SEMA4A ABI3BP CKLF SLC35B4 HSFX1 HSFX2 CLK3 PIK3IP1 C1QTNF1 SLURP1 GPR148 TSR2 TAB2 AOC3
H3-3A H3-3B INCENP INTS1 PGLYRP1 YEATS4 FUT8 PLK4 ZG16B SNX3 DROSHA TRDMT1 DNAH12 DNAH14 L1CAM G3BP1 DMAP1 MCM5 QPCT PCGF1 INSIG2 ECH1 ERN1 BOP1 RHEB
NOTCH1 TF TDRD7 C8G CASP3 H3-7 TAF12 BCAP29 SUPT6H CPQ AIFM1 KMT5B DZIP1 BEST1 SYDE1 USP36 UBA2 TP53 CD4 SUPT5H TSC22D1 DNAH5 LAIR1 CSN1S1 CDK12
MAPK8 MCM3 INSIG1 IL17RD KPTN CASP9 IGH SMARCA4 FASLG SMARCA2 TRAPPC10 CCS NEU2 DSCAM PTS COX17 DNAH9 AZIN1 KDM4A WDR76 MARK4 RPL8 AK7 RSU1 EYA3
XPO1 DYNC1H1 GYPA HSPA4 HIRA MBNL1 CERS5 JUN GLCE SSBP1 HLA-B EIF4E MAP4K2 KIF11 RPS9 RIDA IGSF6 SELENOK PRP4K COX5A DOCK11 TOX3 TLK1 ELP2 CD79B
GRHPR SCO1 LYPD3 EIF2B1 RAB1A CERS6 AURKB CREB3L2 MBNL2 DEFB105B CDC45 NDUFC2 KNTC1 STK4 THY1 CERS1 STX5 SCGB3A2 INS CDC25C DGCR8 OGT YKT6 NME1 B4GALT6
TSC2 HLA-C ASPH MAP4K5 SPOP KIF4A PRKD3 BRD3 NDC80 IL19 SNX1 ADCYAP1R1 SAV1 KIR2DS4 IL11RA RFK IL4 TBP LUZP6 PSME3 LYZ FCGR1A TNIP1 CCNK HNRNPA2B1
NUP88 HDAC11 PHC1 HEXD SPTB KLF6 AFG2A IGHV4-39 MLF1 TCERG1 PDC POFUT1 PLK1 COL4A3 SH3BP5 ASNS SORBS2 NXF1 DENR NUMA1 GLB1 IL1RAP IGHE LEO1 AKAP5
ITPKB MDK CDK13 TXN RETREG1 PNPO PRG1 IER3 PPT2 MST1R LACTB NSG2 ELN SETD7 SRC NISCH TNF MCM2 UBE2I RANBP3 BEST2 PDCD10 STK39 CASP8 PANK1
MTF1 WEE1 DLAT GABARAPL1 PTPN1 CDR1 APAF1 RAB40AL BUB3 CDR2 PRNP IFNL2 LDLRAD4 ACAA2 CDC42 MNDA GALNT12 HCFC1 MYO10 PRKN NINJ1 PRKCI LYPLA1 WDHD1 PLG
MYL12A DEAF1 MARK2 TINF2 CD5 LAIR2 PTCH1 PYM1 SEPTIN5 EYA2 TMPRSS15 RALB TG B2M IGHV5-51 PCGF2 NTN4 BCAP31 NUMB ALPG ALPL USP2 ALPP BBS1 XBP1
SLC22A8 DTX1 PIWIL1 ATOX1 RAC2 SYVN1 LOX CDC27 CPD RFX5 IL22 BACE1 EVPL MRC2 TMPRSS4 SPTLC2 STX1B NOB1 NHERF1 FSTL1 SDC2 MCM7 DSG3 PARP1 MYH10
SNRPD1 TLE5 CWC15 CKAP5 CHRD SPON1 CD164 CYB5R3 PLCD1 MMEL1 SWAP70 CDK8 CALM3 CALM2 MKNK1 DYRK1A CALM1 ZFP36L1 HMGA2 ERVW-1 GLDC LPO MAN2B1 CCNC HOXC6
FZD8 KLF15 TBX20 SCAP RALGDS RASA1 POLR2A EIF2B5 BCR ATM PINK1 IL1B CDH17 PLAU CD19 APOH CSF2 HDAC1 COL18A1 FURIN NAPA ERBB2 LORICRIN HDAC2 SPHK1
SHMT1 FLG NR3C1 IVL LYVE1 HLA-DMA ENAM KLK3 ELAVL3 GPC3 MAGEA3 MUC4 TPX2 AXIN1 SCO2 ATXN2 XCL1 ATP7A HAPLN1 CBX5 FZD6 ZFP36 GATA6 SRRM2 IFNL1
NUP214 PFN4 STK38 TAMALIN ZKSCAN7 RNASE1 CLOCK APLP1 TNKS CTBP1 IL22RA1 SLC25A18 TOLLIP TNFSF18 KSR1 CREG1 NUP153 PMEL HDAC8 ACE2 GSK3B BIRC2 RFC1 LITAF PNN
LATS1 SULT1A3 COA8 SELENOS KNL1 SPG7 ANK2 ULBP1 ACKR1 ZNF763 ZNF501 ZNF629 CUL3 DNMT3B ZNF569 RAD21 PFN2 LOXL2 MDC1 TAB1 PFN1 ZNF44 FZD2 FUT1 CHD4
UCK2 XIAP DHH ERF HABP4 BIRC3 NOTUM GALK1 ZNF436 CNTLN BCL6B KIF5B PCNT VAV2 IGF1R CRP MLANA DNAJC5 BUB1 RNH1 MCM8 IFNG

Gene list: hybridoma cell line
